ChEA Transcription Factor Binding Site Profiles
Organism: Homo sapiens
Source: Harmonizome
transcription factor binding site profiles from published ChIP-chip, ChIP-seq, and other transcription factor functional studies

SUZ12-18974828-CHIP-SEQ-MESC: CHAT
EZH2-18974828-CHIP-SEQ-MESC: CHAT
RNF2-18974828-CHIP-SEQ-MESC: CHAT
